Structure: larval serotonergic A3 neuron
Species: Drosophila melanogaster
Database: Alliance of Genome Resources curated wild-type expression
Description: Paired ventrolateral serotonin neuron of abdominal segment A3.
Identifier: FBbt:00003605
Synonyms: abdominal 3 ventro-lateral serotonergic neuron
Parent terms: is a larval abdominal 3 neuron; is a larval serotonergic abdominal neuron

Genes expressed here (1):
- zfh2 (Zn finger homeodomain 2): (larval stage, protein expression) PMID:1426635
